slit diaphragm
Drosophila melanogaster, FlyBase phenotype annotations (phenotypic class, or the anatomical structure affected)

Genes whose perturbation gives this phenotype (5):
- Amph (Amphiphysin): Amph<26> PMID:38878170
- Past1 (Putative Achaete Scute Target 1): Past1<110-1> PMID:38878170
- pyd (polychaetoid): pyd<ex147> (embryonic stage 16) PMID:31171632; pyd<CC> (embryonic stage 16) PMID:31171632
- scramb1 (scramblase 1): scramb1<43> (absent, larval stage) PMID:38878170; scramb1<MI01181-GFSTF.0> PMID:38878170
- Tbc1d8-9 (TBC1 domain family member 8/9): Tbc1d8-9<Δ1> PMID:36137753
